Relations of Homo sapiens HAT1 in MSigDB transcription factor motif sets, through Pathway Commons

HAT1 has its expression controlled by ELK1; GABPA; GABPB2; HNF4A; MAZ; MIF; RFX1; SP1.